Gene list: ORGAN SYSTEM CANCER
Species: Homo sapiens
Database: Enrichr library Jensen DISEASES Curated 2025
Set type: genes associated with a disease
Resource: http://diseases.jensenlab.org/

Genes (204):
AADAC, AAMP, AANAT, AARS1, ABCA3, ABCB7, ABL1, ACTB, ACTG1, AKT1, ALK, AMER1, APCS, APOA4, APOE, AR, ARAF, ARID1A, ATM, BAP1, BARD1, BCR, BRAF, BRCA1, BRCA2,
BRIP1, CALCA, CALCB, CALR, CASP8, CBFB, CCND1, CCNE1, CD82, CDC73, CDH1, CDK6, CDKN1A, CDKN2A, CHEK2, CHGB, COL1A1, CREBBP, CTLA4, CTNNA1, CTNNB1, CXCR4, CYP19A1, DDR2, DGCR8,
DLEC1, DROSHA, EGFR, EHBP1, ELAC2, ELF3, EP300, EPHB2, ERBB2, ERBB3, ERG, ETV1, ETV4, EWSR1, EZH2, FAT1, FCRL4, FEV, FGFR2, FGFR3, FGFR4, FIP1L1, FLI1, FLT3, FUS,
GNAS, GNMT, HNF1B, HOXB13, HRAS, IDH1, IDH2, IGF2, IRF1, IRF4, ITGA6, JAK2, KDM6A, KEAP1, KIF1B, KIT, KLF6, KMT2A, KMT2B, KMT2C, KMT2D, KRAS, KRT1, KRT14, KRT5,
LAMA2, LGALS7, LIG4, LMO1, LRP2, LSP1, MAD1L1, MAF, MAP2K1, MAP3K1, MAP3K8, MDM2, MED12, MET, MLH1, MPL, MRE11, MSH2, MSH6, MSMB, MSR1, MXI1, MYCN, MYD88, MYH11,
NBN, NDC80, NF1, NOTCH1, NPM1, NRAS, NRG1, NUMA1, OPCML, ORAI1, PALB2, PBRM1, PCDHA13, PCNT, PDGFB, PDGFRA, PEG3, PHOX2B, PIK3CA, PLXNB1, PML, PMS2, POU6F2, PPP2R1B, PRKN,
PTEN, PTPN3, PWWP3A, RAC1, RAD50, RAD51, RAD51C, RAD51D, RADIL, RAF1, RARA, RASSF1, RB1, REST, RET, RHOB, RIT1, RNASEL, RNF43, ROBO2, ROS1, RUNX1, RUNX1T1, SAA1, SAA2,
SDHA, SDHB, SDHC, SDHD, SLC67A1, SMAD4, SMARCA4, SMARCB1, SPTAN1, SRD5A2, STAG2, STAT3, STAT5B, STIM1, STK11, TBXT, TERT, TET2, TGFBR1, THPO, TOX3, TP53, TSC1, WRN, WT1,
XRCC2, XRCC3, ZBTB16, ZFHX3
